Organism: Homo sapiens
Source: Harmonizome dataset PFOCR Pathway Figure Associations 2024
Set type: pathway
Association: protein-pathway associations extracted from figures in published literature
Measurement: association by literature curation

Genes (9):
MAG RHOJ JUN MAPK13 RAC2 MAL FAP MAPT MAPK10

Gene list: PMC2593012__F3
Gene expression data mapped on the mouse insulin signaling pathway (Pathway Figure Optical Character Recognition, )
Study: PMC2593012
Link: https://pfocr.wikipathways.org/figures/PMC2593012__F3.html
